# tetrahydrofolate metabolic process

Organism: Danio rerio
Source: Gene Ontology annotations
Aspect: biological process
Evidence codes: IEA electronic annotation

The chemical reactions and pathways involving tetrahydrofolate, 5,6,7,8-tetrahydrofolic acid, a folate derivative bearing additional hydrogens on the pterin group.

Genes annotated directly (2):
- mthfd1l (methylenetetrahydrofolate dehydrogenase (NADP+ dependent) 1 like): involved in, IEA
- zgc:153031 (zgc:153031): involved in, IEA

Further genes annotated to more specific terms (6):
mthfs, mthfd2l, gch1, mthfd1a, aldh1l2, mthfr

Identifier: GO:0046653
Synonyms: tetrahydrofolate metabolism
Parent terms: is a folic acid-containing compound metabolic process
Child terms with annotated genes: 10-formyltetrahydrofolate metabolic process (2); tetrahydrofolate biosynthetic process (7)
